Steatocystoma multiplex
Homo sapiens, Human Phenotype Ontology gene annotations

Multiple, localized or widespread, asymptomatic or inflammatory dermal cysts involving the pilosebaceous units. Lesions can appear anywhere on the body, but steatocystoma multiplex is more commonly involved with those areas of the skin with a high density of developed pilosebaceous units (e.g., the axilla, groin, neck, and proximal extremities).

Identifier: HP:0012035
Parent terms: is a Neoplasm of the skin

Genes with this phenotype in their diseases (4):
- KRT16 (keratin 16): Pachyonychia congenita (ORPHA:2309, frequent)
- KRT17 (keratin 17): sebocystomatosis (OMIM:184500, 10/10); pachyonychia congenita 2 (OMIM:167210); Pachyonychia congenita (ORPHA:2309, frequent); 1 more
- KRT6A (keratin 6A): Pachyonychia congenita (ORPHA:2309, frequent)
- KRT6B (keratin 6B): pachyonychia congenita 2 (OMIM:167210); pachyonychia congenita 4 (OMIM:615728); Pachyonychia congenita (ORPHA:2309, frequent)
